Organism: Homo sapiens
Source: Enrichr library PFOCR Pathways 2023
Set type: genes read from a pathway figure of a published paper
Resource: https://pfocr.wikipathways.org/

Genes (13):
CDC25A CDC45 CDK2 CDK7 E2F1 ORC2 ORC3 PCNA RAD21 SKP2 SMAD2 SMAD3 SMAD4

Gene set: PMC6103702 F5
Study: PMC6103702
